# LBP9 (Tcfcp211)

Organism: Homo sapiens
Source: Harmonizome dataset MotifMap Predicted Transcription Factor Targets
Set type: transcription factor
Association: target gene-transcription factor associations predicted using known transcription factor binding site motifs
Measurement: association by computational motif search

Genes (35):
- NDUFAF3 (NADH:ubiquinone oxidoreductase complex assembly factor 3)
- RAPGEFL1 (Rap guanine nucleotide exchange factor like 1)
- ERBB2 (erb-b2 receptor tyrosine kinase 2)
- UNK (unk zinc finger)
- IPO13 (importin 13)
- RABGAP1 (RAB GTPase activating protein 1)
- MIR4653 (microRNA 4653)
- GATAD2A (GATA zinc finger domain containing 2A)
- SOX17 (SRY-box transcription factor 17)
- SLC3A2 (solute carrier family 3 member 2)
- SLC6A8 (solute carrier family 6 member 8)
- SLC4A2 (solute carrier family 4 member 2)
- POLR2H (RNA polymerase II, I and III subunit H)
- TUFT1 (tuftelin 1)
- DDR1 (discoidin domain receptor tyrosine kinase 1)
- MPRIP (myosin phosphatase Rho interacting protein)
- MECOM (MDS1 and EVI1 complex locus)
- KLHDC7A (kelch domain containing 7A)
- PPP2R2A (protein phosphatase 2 regulatory subunit Balpha)
- FOSL2 (FOS like 2, AP-1 transcription factor subunit)
- TTN (titin)
- CHI3L1 (chitinase 3 like 1)
- PPDPF (pancreatic progenitor cell differentiation and proliferation factor)
- AKAP8L (A-kinase anchoring protein 8 like)
- PEX7 (peroxisomal biogenesis factor 7)
- CYFIP2 (cytoplasmic FMR1 interacting protein 2)
- MALAT1 (metastasis associated lung adenocarcinoma transcript 1)
- WFDC2 (WAP four-disulfide core domain 2)
- LZTS2 (leucine zipper tumor suppressor 2)
- PTH1R (parathyroid hormone 1 receptor)
- LIN28A (lin-28 RNA binding posttranscriptional regulator A)
- MAPK1IP1L (mitogen-activated protein kinase 1 interacting protein 1 like)
- DLGAP4 (DLG associated protein 4)
- HOXD12 (homeobox D12)
- ZNF532 (zinc finger protein 532)
